Regulator: mmu-miR-384-3p
Species: Mus musculus
Database: RegNetwork

Targets (300):
1700129C05Rik, 2510039O18Rik, 4921539E11Rik, Aak1, Abcd3, Actn1, Acvr1, Adarb1, Ahcyl1, Ahcyl2, Akt3, Ank2, Anp32e, Arfip2, Arhgef5, Arid4b, Armcx1, Arpc1b, Arrdc2, Art5, Asap2, Asb8, Atg2b, Atg9b, Atp2c1,
Atxn7l3, Auh, Bag4, Baz1a, BC049635, BC094916, Bcl11a, Bcl2, Bend3, Bfar, Birc6, Bnc1, Btk, C77370, Cab39, Cadm4, Calcr, Cartpt, Cbx1, Cbx5, Ccdc138, Ccdc42, Ccn5, Cd200, Cd28,
Cd34, Cdc14b, Cecr2, Celf2, Cenpq, Cep15, Cep170, Cer1, Chmp5, Chst2, Cited2, Clec12b, Clock, Clpx, Col16a1, Col6a3, Coq10b, Cpeb2, Cpeb3, Creb1, Crem, Csnk2a1, Cstpp1, Ctdspl2, Dach1,
Dclk1, Ddx3x, Drd1, Dusp3, Dynll2, Ebf2, Ebp, Elavl1, Ell3, Emb, Emc2, Enox2, Epc2, Erbin, Esrrg, Exoc5, F13b, Fam78b, Fbxo11, Fgf12, Fhod3, Fndc3b, Foxp2, Fstl5, Fubp1,
Fzd5, Gabpb1, Gabra2, Galnt13, Gbp3, Gfra2, Gid8, Gm5431, Gmfb, Gmnc, Gnai2, Gpc2, Gpm6b, Gpr12, Gpr83, Gria3, Gskip, Gtf2b, Hao1, Hapstr1, Hdgf, Herpud1, Hira, Hlf, Hs3st3b1,
Hspa1l, Hspa4, Ier2, Ier5, Il6, Ipo11, Jade1, Jarid2, Kcnc4, Kctd4, Kdm2a, Khdrbs2, Kif14, Klhl41, Kmt5a, Kng1, Lamc1, Lcorl, Lrch1, Lrrc4c, Lrrn3, Lsm11, Ly6f, Lypd6, Lyz3,
Macir, Map4k4, Med14, Med23, Megf11, Metap2, Mospd1, Mrps2, Msh6, Mtcp1, Mtf2, Mylip, Myo5c, Myom1, Nav2, Ncam1, Nebl, Nek3, Nelfe, Neurod6, Nfat5, Nlk, Noazfp, Ntrk2, Nuak1,
Oat, Oaz3, Ocrl, Ophn1, Opn5, Otx2, Paxip1, Pcdh17, Peli1, Phf6, Phlpp1, Picalm, Pogz, Ppm1e, Prdm4, Prkacb, Prr12, Prrg2, Prrg3, Psma1, Ptbp2, Ptger2, Ptpn4, Ptrh1, Pus3,
Rab32, Rab8b, Rab9, Rasgef1b, Rbms1, Rce1, Rell1, Rem2, Rere, Rfxap, Riok1, Rlf, Rnf111, Rnf166, Rnf214, Rsf1, S1pr1, Sbno1, Scai, Scarb2, Scgb3a2, Scn8a, Sdhc, Sec11a, Sec24c,
Sec31a, Sec62, Sel1l3, Septin3, Setd7, Sfpq, Sh3bgrl2, Sim1, Simc1, Six4, Slc35f1, Slc39a14, Slc8a1, Smg1, Sorbs2, Sp4, Speer4d, Spock1, Srgap3, Srsf7, Srxn1, St13, St18, Stau2, Styk1,
Suz12, Sytl2, Taf4, Taf5l, Tcf4, Tec, Tef, Tek, Tex36, Tfcp2, Thbd, Thbs1, Thop1, Thsd4, Timcc, Timmdc1, Tmem215, Tmem239, Tnnt3, Tnrc6b, Tnrc6c, Trim33, Trip4, Tsc1, Tspan5,
Ubap1, Ube2e3, Ubr3, Ugcg, Unc5c, Uso1, Usp10, Usp14, Usp46, Wdr44, Wdr48, Wdr90, Yeats4, Ythdf2, Yy1, Yy2, Zfhx3, Zfhx4, Zfp106, Zfp148, Zfp182, Zfp385b, Zfp629, Zfp664, Zfp800
